# leading edge membrane

Organism: Homo sapiens
Source: miEAA, miRPathDB GO Cellular component mature

microRNAs (11):
- hsa-miR-615-3p
- hsa-miR-328-3p
- hsa-miR-1914-3p
- hsa-miR-101-3p
- hsa-miR-6753-5p
- hsa-miR-5194
- hsa-miR-31-5p
- hsa-miR-34a-5p
- hsa-miR-218-5p
- hsa-miR-663a
- hsa-miR-663b
